Gene list: decreased gamma-delta intraepithelial t cell number
Species: Mus musculus (genes given as human orthologs)
Database: Harmonizome dataset MPO Gene-Phenotype Associations
Description: reduced number of a gamma-delta T cell present in columnar epithelia such as in the gastrointestinal tract; intraepithelial T cells often have distinct developmental pathways and activation requirements (Mammalian Phenotype Ontology, MP_0008351)
Link: http://www.informatics.jax.org/searches/Phat.cgi?id=MP:0008351
Set type: phenotype
Association: gene-phenotype associations from phenotyping studies of knockout mice
Measurement: association by various assays depending on phenotype

Genes (11):
- IKZF1 (IKAROS family zinc finger 1)
- ABCB1 (ATP binding cassette subfamily B member 1)
- LCK (LCK proto-oncogene, Src family tyrosine kinase)
- CCR10 (C-C motif chemokine receptor 10)
- CCR9 (C-C motif chemokine receptor 9)
- IL15RA (interleukin 15 receptor subunit alpha)
- PTPRC (protein tyrosine phosphatase receptor type C)
- IL2RG (interleukin 2 receptor subunit gamma)
- CD247 (CD247 molecule)
- CCL25 (C-C motif chemokine ligand 25)
- IL15 (interleukin 15)
